Set: intramucosal
Species: Homo sapiens
Database: Harmonizome dataset GeneRIF Biological Term Annotations
Set type: biological term
Association: gene-biological term associations from literature-supported statements describing functions of genes
Measurement: association by literature curation

Genes (11):
- BRAF (B-Raf proto-oncogene, serine/threonine kinase)
- CDH1 (cadherin 1)
- CDX2 (caudal type homeobox 2)
- CTNNA1 (catenin alpha 1)
- GNAQ (G protein subunit alpha q)
- KLF6 (KLF transcription factor 6)
- MME (membrane metalloendopeptidase)
- MUC2 (mucin 2, oligomeric mucus/gel-forming)
- MUC5AC (mucin 5AC, oligomeric mucus/gel-forming)
- MUC6 (mucin 6, oligomeric mucus/gel-forming (gene/pseudogene))
- PIK3CA (phosphatidylinositol-4,5-bisphosphate 3-kinase catalytic subunit alpha)
